# C230035I16Rik

Organism: Mus musculus
Source: miEAA, NPInter mature

microRNAs (6):
- mmu-miR-190a-5p
- mmu-miR-190b-5p
- mmu-miR-290a-5p
- mmu-miR-292a-5p
- mmu-miR-293-5p
- mmu-miR-543-3p
